# iron ion import across plasma membrane

Organism: Sus scrofa
Source: Gene Ontology annotations
Aspect: biological process
Evidence codes: IEA electronic annotation

The directed movement of iron ions from outside of a cell, across the plasma membrane and into the cytosol.

Genes annotated directly (1):
- SLC39A8 (solute carrier family 39 member 8): involved in, IEA

Identifier: GO:0098711
Synonyms: iron ion import into cell
Parent terms: is a iron import into cell; is a iron ion transmembrane transport; is a inorganic cation import across plasma membrane
